Organism: Homo sapiens
Source: Harmonizome dataset KEGG Pathways
Set type: pathway
Association: protein-pathway associations from curated pathways
Measurement: association by literature curation

Genes (14):
- SIRT2 (sirtuin 2)
- HSD17B4 (hydroxysteroid 17-beta dehydrogenase 4)
- NTAN1 (N-terminal asparagine amidase)
- SIRT7 (sirtuin 7)
- AKR1A1 (aldo-keto reductase family 1 member A1)
- EHHADH (enoyl-CoA hydratase and 3-hydroxyacyl CoA dehydrogenase)
- HADH (hydroxyacyl-CoA dehydrogenase)
- VNN2 (vanin 2)
- SIRT1 (sirtuin 1)
- HSD17B10 (hydroxysteroid 17-beta dehydrogenase 10)
- ECHS1 (enoyl-CoA hydratase, short chain 1)
- SIRT5 (sirtuin 5)
- HADHA (hydroxyacyl-CoA dehydrogenase trifunctional multienzyme complex subunit alpha)
- VNN3P (vanin 3, pseudogene)

Gene set: caprolactam degradation
The chemical reactions and pathways resulting in the breakdown of caprolactam, hexahydro-2h-azepin-2-one, a cyclic amide of caproic acid. (Gene Ontology, GO_0019384)
